Chylous Ascites
Homo sapiens, DisGeNET, all sources

UMLS: C0008732
Class: Disease or Syndrome

Score 0.1 to 0.3 (1):
- BBS10 (Bardet-Biedl syndrome 10)

Score below 0.1, mostly text-mined (5):
RASA1, SST, MAP4K4, TIPARP, ANGPTL4
